Gene set: PMC4848212-NIHMS692627-supplement-1.docx-4-Supplementary Table 5 COPDGene AA Top SNPS Associated With BDRABS 1 TEAD1
Species: Homo sapiens
Database: Enrichr library Rummagene transcription factors
Study: PMC4848212
Set type: gene sets mined from supplementary tables of open-access papers
Resource: https://rummagene.com/

Genes (11):
- ABTB3 (ankyrin repeat and BTB domain containing 3)
- CDH13 (cadherin 13)
- ELOVL2 (ELOVL fatty acid elongase 2)
- HSBP1 (heat shock factor binding protein 1)
- KCNG4 (potassium voltage-gated channel modifier subfamily G member 4)
- MLYCD (malonyl-CoA decarboxylase)
- OR6F1 (olfactory receptor family 6 subfamily F member 1)
- PLXNA4 (plexin A4)
- RNASEH2A (ribonuclease H2 subunit A)
- SYCP2L (synaptonemal complex protein 2 like)
- UBR3 (ubiquitin protein ligase E3 component n-recognin 3)
